Gene list: duplication of hand bones
Species: Homo sapiens
Database: Harmonizome dataset HPO Gene-Disease Associations
Link: http://compbio.charite.de/hpoweb/showterm?id=HP:0004275
Set type: phenotype
Association: gene-phenotype associations by mapping disease genes to disease phenotypes
Measurement: association by data aggregation

Genes (144):
ABCA12, ACOX1, ACTB, ACTG1, AHI1, AKT3, ALX3, ANKRD11, ARL13B, ARL6, ARVCF, B9D1, B9D2, BBIP1, BBS1, BBS10, BBS12, BBS2, BBS4, BBS5, BBS7, BBS9, BCOR, BHLHA9, BLM,
BMP4, BMPR1B, CANT1, CC2D2A, CCDC22, CCND2, CD96, CEP290, CEP41, CHD7, CHL1, CNTN4, COL2A1, COMT, CPLANE1, CRBN, CSPP1, DDX59, DHCR7, DYNC2H1, DYNC2I1, DYNC2I2, EFNB1, EFTUD2, EVC,
EVC2, FANCA, FANCC, FANCD2, FANCE, FGF10, FGFR2, FGFR3, FLII, FLNA, FLNB, FNBP4, GDF5, GJA1, GJB6, GLI2, GLI3, GP1BB, GPC3, GPC4, HIRA, HOXA13, HOXD13, HYLS1, IFT140,
IFT172, IFT27, IFT80, INPP5E, KIF7, LBR, LETM1, LMBR1, LZTFL1, MBTPS2, MIPOL1, MKKS, MKS1, NAA10, NEK1, NELFA, NPHP1, NSD2, OFD1, PDE6D, PHF8, PIK3CA, PIK3R1, PIK3R2, PORCN,
PTCH1, RAB23, RAI1, ROR2, RPGRIP1, RPGRIP1L, RPS19, SALL1, SALL4, SC5D, SDCCAG8, SEMA3E, SETBP1, SH2B1, SHH, SMOC1, TBX1, TBX3, TBX5, TCTN1, TCTN2, TCTN3, TFAP2A, TFAP2B, TGFBR1,
TMCO1, TMEM138, TMEM216, TMEM231, TMEM237, TMEM67, TRIM32, TTC21B, TTC8, TWIST1, UFD1, WASHC5, WDPCP, WDR19, WDR35, WNT5A, WNT7A, ZIC3, ZNF423
